GO term: thiamine diphosphokinase activity
Species: Bos taurus
Database: Gene Ontology annotations
Description: Catalysis of the reaction: ATP + thiamine = AMP + thiamine diphosphate.
Identifier: GO:0004788
Synonyms: thiamin diphosphokinase activity; thiamin pyrophosphokinase activity; thiamine pyrophosphokinase activity
Parent terms: is a diphosphotransferase activity
Aspect: molecular function
Evidence codes: IBA biological aspect of ancestor; IEA electronic annotation

Genes annotated directly (1):
- TPK1 (thiamin pyrophosphokinase 1): enables, IEA; IBA
